Organism: Homo sapiens
Source: Probes & Drugs

Targets (13):
- LMNA (lamin A/C): biochemical pActivity 4.9
- SKA: biochemical pActivity 5.74
- CYP1A2 (cytochrome P450 family 1 subfamily A member 2): biochemical pActivity 5.4
- CYP2D6 (cytochrome P450 family 2 subfamily D member 6 (gene/pseudogene)): biochemical pActivity 5.4
- CYP2C19 (cytochrome P450 family 2 subfamily C member 19): biochemical pActivity 5.5
- HIF1A (hypoxia inducible factor 1 subunit alpha): biochemical pActivity 5.5
- CYP3A4 (cytochrome P450 family 3 subfamily A member 4): biochemical pActivity 5.8
- CYP2C9 (cytochrome P450 family 2 subfamily C member 9): biochemical pActivity 6.5
- NPSR1 (neuropeptide S receptor 1): biochemical pActivity 5.0
- ALOX15 (arachidonate 15-lipoxygenase): biochemical pActivity 5.5
- MAPT (microtubule associated protein tau): biochemical pActivity 4.95
- RORC (RAR related orphan receptor C): biochemical pActivity 4.68
- PAX8 (paired box 8): cellular pActivity 5.09

Compound: PD011683
